# DNA replication origin binding

Organism: Caenorhabditis elegans
Source: Gene Ontology annotations
Aspect: molecular function
Evidence codes: IBA biological aspect of ancestor; IEA electronic annotation; NAS non-traceable author statement

Binding to a DNA replication origin, a unique DNA sequence of a replicon at which DNA replication is initiated and proceeds bidirectionally or unidirectionally.

Genes annotated directly (1):
- mcm-5 (DNA replication licensing factor mcm-5): enables, IEA

Genes annotated directly: enables, IBA (7):
- orc-2 (Origin recognition complex subunit 2)
- orc-1 (Origin recognition complex subunit 1)
- cdc-6 (Cell division control protein)
- mcm-10 (Protein MCM10 homolog)
- evl-18 (Cell division control protein 45 homolog)
- orc-4 (ORC (Origin Recognition Complex) subunit)
- orc-5 (Origin recognition complex subunit 5 C-terminal domain-containing protein)

Complexes and other annotated entities (1):
- MCM complex: enables, NAS PMID:21146520

Identifier: GO:0003688
Parent terms: is a sequence-specific double-stranded DNA binding
